Organism: Homo sapiens
Source: miEAA, GO Annotations indirect mature

microRNAs (176):
hsa-miR-183-5p, hsa-miR-3612, hsa-miR-138-5p, hsa-miR-193a-3p, hsa-miR-4435, hsa-miR-6805-5p, hsa-miR-302e, hsa-miR-1913, hsa-miR-17-5p, hsa-miR-5581-5p, hsa-miR-3675-3p, hsa-miR-16-1-3p, hsa-miR-223-3p, hsa-miR-93-3p, hsa-miR-17-3p, hsa-miR-205-3p, hsa-miR-764, hsa-miR-6715a-3p, hsa-miR-578, hsa-miR-520d-3p, hsa-miR-4696, hsa-miR-1224-3p, hsa-miR-103a-2-5p, hsa-miR-4252, hsa-miR-196a-5p,
hsa-miR-373-3p, hsa-miR-324-3p, hsa-miR-2467-3p, hsa-miR-218-5p, hsa-miR-3121-5p, hsa-miR-106b-5p, hsa-miR-520h, hsa-let-7b-5p, hsa-miR-302b-3p, hsa-miR-197-3p, hsa-miR-892b, hsa-miR-377-5p, hsa-miR-186-3p, hsa-miR-372-3p, hsa-miR-6823-3p, hsa-miR-18a-3p, hsa-miR-3977, hsa-miR-1910-3p, hsa-miR-6832-5p, hsa-miR-3614-3p, hsa-miR-4644, hsa-miR-6511a-3p, hsa-miR-4740-3p, hsa-miR-20b-5p, hsa-miR-20a-5p,
hsa-miR-520c-3p, hsa-miR-3190-5p, hsa-miR-3141, hsa-miR-29b-3p, hsa-miR-132-3p, hsa-miR-4433a-3p, hsa-miR-330-5p, hsa-miR-483-5p, hsa-miR-34a-5p, hsa-miR-6824-3p, hsa-miR-2114-3p, hsa-miR-6511b-3p, hsa-miR-5694, hsa-miR-3183, hsa-miR-6807-5p, hsa-miR-4723-3p, hsa-miR-449b-5p, hsa-miR-6769b-3p, hsa-miR-6867-5p, hsa-miR-4496, hsa-miR-449a, hsa-miR-3934-5p, hsa-miR-6715b-3p, hsa-miR-766-5p, hsa-miR-520g-3p,
hsa-miR-6132, hsa-miR-484, hsa-miR-520f-3p, hsa-miR-30e-3p, hsa-miR-642a-5p, hsa-miR-511-3p, hsa-miR-302d-3p, hsa-miR-4731-5p, hsa-miR-4257, hsa-miR-1-3p, hsa-miR-650, hsa-miR-148b-3p, hsa-miR-526b-5p, hsa-miR-342-3p, hsa-miR-6892-3p, hsa-miR-326, hsa-miR-4297, hsa-miR-1827, hsa-miR-3191-5p, hsa-miR-619-5p, hsa-miR-106a-5p, hsa-miR-7703, hsa-miR-6817-3p, hsa-miR-520a-3p, hsa-miR-7155-5p,
hsa-miR-4707-3p, hsa-miR-23a-3p, hsa-miR-520f-5p, hsa-miR-93-5p, hsa-miR-4469, hsa-miR-331-3p, hsa-miR-6764-3p, hsa-miR-411-5p, hsa-miR-7107-5p, hsa-miR-6849-3p, hsa-miR-449b-3p, hsa-miR-6506-5p, hsa-miR-92a-3p, hsa-miR-34c-5p, hsa-miR-192-5p, hsa-miR-30d-3p, hsa-miR-4691-3p, hsa-miR-6836-5p, hsa-miR-6511a-5p, hsa-miR-508-5p, hsa-miR-6778-3p, hsa-miR-1234-3p, hsa-miR-6729-3p, hsa-miR-7151-3p, hsa-miR-4697-3p,
hsa-miR-518c-5p, hsa-miR-1303, hsa-miR-6885-3p, hsa-miR-193b-3p, hsa-miR-4276, hsa-miR-30a-3p, hsa-miR-2276-5p, hsa-miR-150-5p, hsa-miR-4768-3p, hsa-miR-148a-3p, hsa-miR-3667-3p, hsa-miR-4793-3p, hsa-miR-374a-5p, hsa-miR-142-3p, hsa-miR-519d-3p, hsa-miR-520e-3p, hsa-miR-369-5p, hsa-miR-5589-5p, hsa-miR-375-3p, hsa-miR-4798-3p, hsa-miR-16-5p, hsa-miR-154-5p, hsa-miR-205-5p, hsa-miR-7-5p, hsa-miR-495-3p,
hsa-miR-222-3p, hsa-miR-4746-3p, hsa-miR-6855-5p, hsa-miR-520b-3p, hsa-miR-5186, hsa-miR-335-5p, hsa-miR-212-3p, hsa-miR-526b-3p, hsa-miR-3170, hsa-miR-5688, hsa-miR-215-5p, hsa-miR-191-5p, hsa-miR-5089-5p, hsa-miR-486-3p, hsa-miR-451b, hsa-miR-152-3p, hsa-miR-125a-3p, hsa-miR-302a-3p, hsa-miR-193b-5p, hsa-miR-3680-5p, hsa-miR-6510-5p, hsa-miR-302c-3p, hsa-miR-3667-5p, hsa-miR-125a-5p, hsa-miR-512-3p,
hsa-miR-552-3p

microRNA set: fatty acid transport (GO:0015908)
